Organism: Caenorhabditis elegans
Source: WormBase phenotype annotations
Further genes annotated only to more specific terms: 321

Genes whose perturbation gives this phenotype (3):
- tofu-6 (Embryonic developmental protein tofu-6): (allele) WBPaper00028911; (RNAi) WBPaper00028911
- such-1 (Suppressor of spindle checkpoint defect 1): (allele) WBPaper00037650
- par-3 (PDZ domain-containing protein;Partitioning defective protein 3): (allele) WB:WBVar00144542

Phenotype: cell cycle defective early emb
The progression of biochemical and morphological processes that occur during successive replication or nuclear replication events is disrupted during the early embryonic stage.
Identifier: WBPhenotype:0001114
Parent terms: is a cell cycle variant; is a early embryonic lethal
Child terms with annotated genes: cell cycle timing defective early emb (322)
